Organism: Homo sapiens
Source: miEAA, GO Annotations indirect mature

microRNAs (78):
- hsa-miR-4638-5p
- hsa-miR-23a-3p
- hsa-miR-136-3p
- hsa-miR-4697-5p
- hsa-miR-485-3p
- hsa-miR-4536-5p
- hsa-miR-301b-3p
- hsa-miR-3650
- hsa-miR-122-5p
- hsa-miR-4311
- hsa-miR-5692a
- hsa-miR-5196-3p
- hsa-miR-365b-3p
- hsa-miR-4488
- hsa-miR-6130
- hsa-miR-3189-5p
- hsa-miR-377-5p
- hsa-miR-3666
- hsa-miR-6127
- hsa-miR-664a-3p
- hsa-miR-6074
- hsa-miR-1298-3p
- hsa-miR-1226-5p
- hsa-miR-6734-5p
- hsa-miR-6129
- hsa-miR-106a-3p
- hsa-miR-504-3p
- hsa-miR-4309
- hsa-miR-33b-5p
- hsa-miR-6846-5p
- hsa-miR-3198
- hsa-miR-513c-5p
- hsa-miR-1237-5p
- hsa-miR-6867-5p
- hsa-miR-223-5p
- hsa-miR-5699-5p
- hsa-miR-6834-5p
- hsa-miR-365a-3p
- hsa-miR-3662
- hsa-miR-202-5p
- hsa-miR-3675-5p
- hsa-miR-1307-3p
- hsa-miR-6821-5p
- hsa-miR-128-3p
- hsa-miR-203a-3p
- hsa-miR-3126-5p
- hsa-miR-4284
- hsa-miR-4668-5p
- hsa-miR-652-3p
- hsa-miR-130a-3p
- hsa-miR-4758-3p
- hsa-miR-6890-5p
- hsa-miR-6848-5p
- hsa-miR-19a-3p
- hsa-miR-6875-5p
- hsa-miR-4793-5p
- hsa-miR-1253
- hsa-miR-301a-3p
- hsa-miR-6741-3p
- hsa-miR-6890-3p
- hsa-miR-4468
- hsa-miR-4726-3p
- hsa-miR-6133
- hsa-miR-454-3p
- hsa-miR-130b-3p
- hsa-miR-6165
- hsa-miR-4772-3p
- hsa-miR-514b-5p
- hsa-miR-577
- hsa-miR-574-5p
- hsa-miR-1304-3p
- hsa-miR-2861
- hsa-miR-4510
- hsa-miR-4762-5p
- hsa-miR-539-3p
- hsa-miR-409-3p
- hsa-miR-3163
- hsa-miR-4295

microRNA set: glucose-6-phosphatase activity (GO:0004346)
